Disease: mirror movements 2
Species: Rattus norvegicus
Database: Alliance of Genome Resources disease annotations
Description: A congenital mirror movement disorder that has material basis in heterozygous mutation in the RAD51 gene on chromosome 15q15.
Identifier: DOID:0070637
Synonyms: MRMV2
Parent terms: is a autosomal dominant disease; is a congenital mirror movement disorder; is a Dyskinesias
Evidence codes: IEA electronic annotation

Associated genes (1):
- Rad51 (RAD51 recombinase): implicated via orthology, IEA based on RAD51 (Hsa)
